# hypogonadotropic hypogonadism 12 with or without anosmia

Organism: Rattus norvegicus
Source: Rat Genome Database disease ontology annotations
Evidence codes: ISO sequence orthology; ISS sequence or structural similarity

A hypogonadotropic hypogonadism that has material basis in homozygous mutation in the GNRH1 gene on chromosome 8p21.

Genes annotated directly (2):
- Gnrh1 (gonadotropin releasing hormone 1): ISO from CTD; ISO from OMIM; ISO PMID:19535795; 4 more
- Gnrhr (gonadotropin releasing hormone receptor): ISO from ClinVar PMID:11397871

Identifier: DOID:0090072
Synonyms: familial hypogonadotrophic eunuchoidism; familial idiopathic gonadotropin deficiency; familial idiopathic gonadotrpin deficiency; FIGD; HH12; ISOLATED GNRH DEFICIENCY
Parent terms: is a autosomal recessive disease; is a hypogonadotropic hypogonadism; is a eunuchism
